microRNA set: Nans
Species: Mus musculus
Database: miEAA, NPInter mature

microRNAs (3):
- mmu-miR-218-5p
- mmu-miR-6240
- mmu-miR-7002-3p
